Set: bace1
Organism: Homo sapiens
Source: Harmonizome dataset GeneRIF Biological Term Annotations
Set type: biological term
Association: gene-biological term associations from literature-supported statements describing functions of genes
Measurement: association by literature curation
beta-site APP-cleaving enzyme 1. Cerebral deposition of amyloid beta peptide is an early and critical feature of Alzheimer's disease. Amyloid beta peptide is generated by proteolytic cleavage of amyloid precursor protein (APP) by two proteases, one of which is the protein encoded by this gene. The encoded protein, a member of the peptidase A1 protein family, is a type I integral membrane glycoprotein and aspartic protease that is found mainly in the Golgi. Multiple transcript variants encoding different isoforms have been described for this gene. [provided by RefSeq, May 2011] (NCBI Entrez Gene Database, 23621)

Genes (63):
- ADAM10 (ADAM metallopeptidase domain 10)
- ALOX15 (arachidonate 15-lipoxygenase)
- APLP2 (amyloid beta precursor like protein 2)
- APOE (apolipoprotein E)
- APP (amyloid beta precursor protein)
- BACE1 (beta-secretase 1)
- BACE2 (beta-secretase 2)
- CDK5 (cyclin dependent kinase 5)
- CHL1 (cell adhesion molecule L1 like)
- CHRM1 (cholinergic receptor muscarinic 1)
- CHRM2 (cholinergic receptor muscarinic 2)
- CHRNA7 (cholinergic receptor nicotinic alpha 7 subunit)
- CNTN2 (contactin 2)
- CUTA (cutA divalent cation tolerance homolog)
- DHCR24 (24-dehydrocholesterol reductase)
- DNM1 (dynamin 1)
- EIF2AK2 (eukaryotic translation initiation factor 2 alpha kinase 2)
- EIF2S1 (eukaryotic translation initiation factor 2 subunit alpha)
- GGA3 (golgi associated, gamma adaptin ear containing, ARF binding protein 3)
- GSK3B (glycogen synthase kinase 3 beta)
- IL1R2 (interleukin 1 receptor type 2)
- ITM2B (integral membrane protein 2B)
- JAG1 (jagged canonical Notch ligand 1)
- JAG2 (jagged canonical Notch ligand 2)
- JAK2 (Janus kinase 2)
- KCNE1 (potassium voltage-gated channel subfamily E regulatory subunit 1)
- KCNE2 (potassium voltage-gated channel subfamily E regulatory subunit 2)
- LRP1 (LDL receptor related protein 1)
- LRRTM3 (leucine rich repeat transmembrane neuronal 3)
- MAPT (microtubule associated protein tau)
- MAT2A (methionine adenosyltransferase 2A)
- MIR107 (microRNA 107)
- MIR195 (microRNA 195)
- MIR29A (microRNA 29a)
- MIR29B1 (microRNA 29b-1)
- MIR339 (microRNA 339)
- MIR384 (microRNA 384)
- NAT8 (N-acetyltransferase 8 (putative))
- NAT8B (N-acetyltransferase 8B (putative, gene/pseudogene))
- NCSTN (nicastrin)
- NFATC3 (nuclear factor of activated T cells 3)
- NOS3 (nitric oxide synthase 3)
- NRG1 (neuregulin 1)
- OCLN (occludin)
- PAWR (pro-apoptotic WT1 regulator)
- PCSK9 (proprotein convertase subtilisin/kexin type 9)
- PRNP (prion protein (Kanno blood group))
- PSEN1 (presenilin 1)
- PSEN2 (presenilin 2)
- RAB11A (RAB11A, member RAS oncogene family)
- RANBP9 (RAN binding protein 9)
- RELA (RELA proto-oncogene, NF-kB subunit)
- RHEB (Ras homolog, mTORC1 binding)
- RTN3 (reticulon 3)
- RTN4 (reticulon 4)
- SELPLG (selectin P ligand)
- SNX6 (sorting nexin 6)
- SORT1 (sortilin 1)
- SP1 (Sp1 transcription factor)
- ST6GAL1 (ST6 beta-galactoside alpha-2,6-sialyltransferase 1)
- STAT1 (signal transducer and activator of transcription 1)
- SUMO1 (small ubiquitin like modifier 1)
- UCHL1 (ubiquitin C-terminal hydrolase L1)
